Cardio-Renal Syndrome
Homo sapiens, Rat Genome Database disease ontology annotations

Condition where a primary dysfunction of either heart or kidney results in failure of the other organ (e.g., HEART FAILURE with worsening RENAL INSUFFICIENCY).

Identifier: DOID:9007325
Synonyms: Cardiorenal Syndrome; Cardio-Renal Syndromes; Cardiorenal Syndromes; Reno Cardiac Syndrome; Renocardiac Syndrome; Reno-Cardiac Syndromes
Parent terms: is a kidney failure; is a syndrome; is a congestive heart failure
Evidence codes: IEP expression pattern; ISO sequence orthology

Genes annotated directly (3):
- HAVCR1 (hepatitis A virus cellular receptor 1): ISO PMID:22367506 | susceptibility, IEP PMID:23220287
- MIR21 (microRNA 21): ameliorates, ISO PMID:28760335
- MYOCD (myocardin): IEP PMID:30971740 | ameliorates, ISO PMID:30971740
